# protein targeting to membrane

Organism: Xenopus tropicalis
Source: Gene Ontology annotations
Aspect: biological process
Evidence codes: IBA biological aspect of ancestor; IEA electronic annotation

The process of directing proteins towards a membrane, usually using signals contained within the protein.

Genes annotated directly (1):
- exoc4 (exocyst complex component 4): acts upstream of or within, IEA

Genes annotated directly: involved in, IBA (29):
ankrd13c chm dnz1 golga7 golga7b LOC116412032 naca nacad rtp3 rtp3a.3 rtp3b rtp3d rtp3e vps37a vps37b vps37d zdhhc1 zdhhc12 zdhhc14 zdhhc15 zdhhc2 zdhhc20 zdhhc21 zdhhc23 zdhhc24
zdhhc3 zdhhc4 zdhhc7 zdhhc9

Further genes annotated to more specific terms (18):
- arl6ip1 (ARL6 interacting reticulophagy regulator 1)
- fads2 (fatty acid desaturase 2)
- sec61a1 (Sec61 translocon alpha 1 subunit)
- sec61b (SEC61 translocon beta subunit)
- sec62 (SEC62 homolog, preprotein translocation factor)
- sec63 (SEC63 homolog, protein translocation regulator)
- sgta (small glutamine rich tetratricopeptide repeat co-chaperone alpha)
- srp14 (signal recognition particle 14kDa)
- srp19 (signal recognition particle 19kDa)
- srp54 (signal recognition particle 54kDa)
- srp68 (signal recognition particle 68kDa)
- srp72 (signal recognition particle 72kDa)
- srp9 (signal recognition particle 9kDa)
- srpra (SRP receptor subunit alpha)
- ssr3 (signal sequence receptor, gamma (translocon-associated protein gamma))
- tram1 (translocation associated membrane protein 1)
- tram2 (translocation associated membrane protein 2)
- ubl4a (ubiquitin like 4A)

Identifier: GO:0006612
Synonyms: protein membrane targeting; protein-membrane targeting
Parent terms: is a protein targeting; is a establishment of protein localization to membrane
Child terms with annotated genes: cotranslational protein targeting to membrane (14); post-translational protein targeting to endoplasmic reticulum membrane (7)
